Gene list: REACTOME_ORGANIC_ANION_TRANSPORT_BY_SLCO_TRANSPORTERS
Species: Homo sapiens
Database: MSigDB 2026.2.Hs, Reactome pathways
Description: Organic anion transport by SLCO transporters
Exact source: R-HSA-879518

Members (11):
AVP, SLC16A2, SLCO1A2, SLCO1B1, SLCO1B3, SLCO1C1, SLCO2A1, SLCO2B1, SLCO3A1, SLCO4A1, SLCO4C1
